voltage-gated potassium channel activity (GO:0005249)
Caenorhabditis elegans, WormEnrichr library Coexpression Predicted GO Molecular Function 2018

Set type: genes predicted for the term from their co-expression with genes already linked to it

Genes (200):
egl-2, lgc-41, camt-1, gar-2, gbb-1, mec-4, ser-7, dop-6, cest-19, tbc-8, pde-1, ser-3, snt-7, sta-1, lgc-39, twk-43, ckk-1, sad-1, cpna-4, twnk-1, cdkl-1, gpa-2, dop-2, jnk-1, npr-27,
ubc-21, pde-4, dgk-1, unc-58, kcnl-2, cdk-14, ida-1, inx-1, F43C9.2, gpa-7, kvs-1, gar-1, mod-1, mec-17, clip-1, unc-31, mec-1, twk-29, dyn-1, mec-7, slo-1, flp-18, npr-28, klu-1, pitp-1,
tag-180, klu-2, unc-7, kcnl-1, che-7, egl-3, aex-6, flp-1, ckr-2, M03C11.1, dop-5, lgc-50, twk-17, tba-5, lgc-56, klp-4, tbc-16, unc-10, slo-2, egl-36, dop-3, lgc-57, sem-4, tbc-18, cca-1,
avr-14, klp-13, daf-7, glr-5, F10E7.9, glr-3, kin-2, unc-47, ptp-3, irk-1, rab-3, egl-19, unc-103, cka-2, shl-1, kin-29, kcnl-3, gbb-2, trp-1, scd-2, unc-80, pdfr-1, acr-19, marc-5, lgc-38,
ptl-1, kvs-2, kcc-2, mps-1, acr-2, snt-1, shk-1, dkf-2, ubc-17, sbt-1, unc-2, tpa-1, F21D12.3, npr-16, lgc-46, tyra-2, unc-9, lgc-30, ser-4, unc-25, shw-1, ccb-1, plc-1, arrd-17, nmr-1,
mgl-3, ncx-4, tom-1, flp-9, lin-14, nac-3, lgc-4, npr-3, unc-104, tig-2, flp-11, ser-2, egl-21, kvs-3, cal-4, H10E21.5, unc-73, cho-1, cha-1, dop-1, egl-47, gpcp-1, glc-3, eat-4, tyra-3,
unc-43, unc-77, sulp-1, unc-18, aat-5, trp-2, gpa-14, snt-4, dlk-1, snt-5, npr-18, trk-1, mef-2, unc-14, unc-36, lgc-58, syd-1, exp-2, cpna-5, mgl-2, daf-37, daf-38, snt-3, gpa-3, cat-1,
aex-3, egl-23, amt-3, unc-49, unc-8, cmk-1, rab-37, tax-6, unc-13, mec-2, tmc-1, amt-2, kcnl-4, gar-3, seb-3, cccp-1, deg-3, hif-1, acr-12, gnrr-4, saeg-1, flp-7, abts-3, lron-14, glr-1
